Phenotype: Muscle fiber intranuclear inclusion bodies
Species: Homo sapiens
Database: Human Phenotype Ontology gene annotations
Description: The presence of inclusion bodies within the nucleus of muscle cells. Inclusion bodies are aggregates (deposits) or stainable material, usually misfolded proteins.
Identifier: HP:0100304
Synonyms: Muscle fibre intranuclear inclusion bodies
Parent terms: is a Intranuclear inclusion bodies; is a Muscle fiber inclusion bodies

Genes with this phenotype in their diseases (1):
- PABPN1 (poly(A) binding protein nuclear 1): Oculopharyngeal muscular dystrophy (ORPHA:270, frequent)
